npBAF complex
Canis lupus familiaris, Gene Ontology annotations

A SWI/SNF-type complex that is found in neural stem or progenitor cells, and in human contains actin and proteins encoded by the ARID1A/BAF250A or ARID1B/BAF250B, SMARCD1/BAF60A, SMARCD3/BAF60C, SMARCA2/BRM/BAF190B, SMARCA4/BRG1/BAF190A, SMARCB1/BAF47, SMARCC1/BAF155, SMARCE1/BAF57, SMARCC2/BAF170, PHF10/BAF45A, ACTL6A/BAF53A genes. The npBAF complex is essential for the self-renewal/proliferative capacity of the multipotent neural stem cells.

Identifier: GO:0071564
Parent terms: is a SWI/SNF superfamily-type complex
Aspect: cellular component
Evidence codes: IBA biological aspect of ancestor; IEA electronic annotation

Genes annotated directly (3):
- SMARCB1 (SWI/SNF related, matrix associated, actin dependent regulator of chromatin, subfamily b, member 1): part of, IBA; IEA
- SMARCC1 (SWI/SNF related, matrix associated, actin dependent regulator of chromatin subfamily c member 1): part of, IBA; IEA
- SMARCC2 (SWI/SNF related, matrix associated, actin dependent regulator of chromatin subfamily c member 2): part of, IBA; IEA

Genes annotated directly: part of, IEA (4):
ACTL6A, SMARCD3, SMARCD1, DYNLT2
